# response to xenobiotic stimulus

Organism: Homo sapiens
Source: Gene Ontology annotations
Aspect: biological process
Evidence codes: IBA biological aspect of ancestor; IDA direct assay; IEA electronic annotation; IEP expression pattern; IMP mutant phenotype; ISS sequence or structural similarity; NAS non-traceable author statement; TAS traceable author statement

Any process that results in a change in state or activity of a cell or an organism (in terms of movement, secretion, enzyme production, gene expression, etc.) as a result of a stimulus from a xenobiotic, a compound foreign to the organism exposed to it. It may be synthesized by another organism (like ampicilin) or it can be a synthetic chemical.

Genes annotated directly (44):
- ABCC1 (ATP binding cassette subfamily C member 1 (ABCC1 blood group)): involved in, TAS PMID:1360704; ISS
- CD38 (CD38 molecule): involved in, IMP PMID:17875758
- UBE2B (ubiquitin conjugating enzyme E2 B): involved in, IDA PMID:14981545
- GATA4 (GATA binding protein 4): involved in, IMP PMID:20585342
- KCNJ11 (potassium inwardly rectifying channel subfamily J member 11): involved in, IMP PMID:18073297
- SLC22A12 (solute carrier family 22 member 12): involved in, IDA PMID:12024214
- PTPRM (protein tyrosine phosphatase receptor type M): involved in, IDA PMID:18566238
- ABCC6 (ATP binding cassette subfamily C member 6): involved in, TAS PMID:8912525; IEA
- PNP (purine nucleoside phosphorylase): involved in, IMP PMID:15047506
- LCK (LCK proto-oncogene, Src family tyrosine kinase): involved in, IDA PMID:16116473
- GATA6 (GATA binding protein 6): involved in, IMP PMID:18671946
- ABCA3 (ATP binding cassette subfamily A member 3): involved in, TAS PMID:8706931
- SEMA3C (semaphorin 3C): involved in, TAS PMID:9405678
- CENPF (centromere protein F): involved in, NAS PMID:12467231
- TENT4A (terminal nucleotidyltransferase 4A): involved in, IDA PMID:10066793
- SRP68 (signal recognition particle 68): involved in, IDA PMID:18089836
- VAV3 (vav guanine nucleotide exchange factor 3): involved in, IMP PMID:17875758; IEA
- TOP1 (DNA topoisomerase I): involved in, IEP PMID:16127745
- GCLM (glutamate-cysteine ligase modifier subunit): involved in, IDA PMID:9895302
- CSAG2 (CSAG family member 2): involved in, TAS PMID:10095106
- CDK4 (cyclin dependent kinase 4): involved in, IEP PMID:18291362
- DRD2 (dopamine receptor D2): involved in, ISS; IEA
- GPR52 (G protein-coupled receptor 52): involved in, IDA PMID:24587241
- ADAM17 (ADAM metallopeptidase domain 17): involved in, IEA; ISS PMID:10433800
- RAB6C (RAB6C, member RAS oncogene family): involved in, IDA PMID:11054569
- HTR2B (5-hydroxytryptamine receptor 2B): involved in, IDA PMID:15862800
- RPP21 (ribonuclease P subunit p21): involved in, IEP PMID:18291362
- TP53I13 (tumor protein p53 inducible protein 13): involved in, IEP PMID:14767535
- PARP4 (poly(ADP-ribose) polymerase family member 4): involved in, NAS PMID:11291045
- THBS1 (thrombospondin 1): involved in, IEP PMID:19738618
- AHR (aryl hydrocarbon receptor): involved in, IDA (has start location cytosol; has end location nucleus) PMID:34521881; IDA PMID:7961644; IEA
- HTR2A (5-hydroxytryptamine receptor 2A): involved in, IDA PMID:15862800; IBA; IEA
- MYC (MYC proto-oncogene, bHLH transcription factor): involved in, IEP PMID:18291362
- BCAR3 (BCAR3 adaptor protein, NSP family member): involved in, TAS PMID:9582273
- FZD1 (frizzled class receptor 1): involved in, IMP PMID:19421142
- NCKAP1L (NCK associated protein 1 like): involved in, IMP PMID:17875758
- BCL2 (BCL2 apoptosis regulator): acts upstream of or within, IDA PMID:36599 | involved in, IMP PMID:17875758
- CTNNB1 (catenin beta 1): involved in, IEP PMID:18291362
- ABCA2 (ATP binding cassette subfamily A member 2): involved in, TAS PMID:12363033
- CCND1 (cyclin D1): involved in, IEP PMID:18291362; IEA
- CTPS1 (CTP synthase 1): involved in, TAS PMID:7981751
- ABCB1 (ATP binding cassette subfamily B member 1): involved in, TAS PMID:3022150
- NFATC2 (nuclear factor of activated T cells 2): involved in, IMP PMID:17875758
- TGFBR2 (transforming growth factor beta receptor 2): involved in, IDA PMID:17878231

Genes annotated directly: involved in, IEA (144):
ABCA1, MTHFR, PRKAA1, TNF, HADH, TP53, CPT1A, HDAC5, OXSR1, SFRP2, BGLAP, GNA12, MBD1, FGF8, BCHE, SLC6A11, SLC19A1, ACSL1, ENO2, ACACB, CCNB1, PFAS, SRD5A1, SRD5A2, FYN,
OTC, PMS2, TGFB1, FOS, MDM2, HSD11B2, HSP90AA1, CALR, SLCO1B1, AGPAT2, FBN1, POR, SCN11A, RBP4, NTRK1, RAD51, COL1A1, SOD2, FABP3, GATA3, GABRG3, AMELX, CASP3, SST, ALAS1,
PPP1R9B, PTH, CA9, AMH, SLC6A4, TRAF3IP2, FOSB, PTCH1, SLC6A3, ABCG8, CAT, SFRP1, SRR, SLCO1B3, VAV2, SMPD1, KCNK3, CDH1, CHUK, CPS1, LTA, PPOX, LYN, HCN2, BECN1,
PMS1, PDX1, CYBA, SREBF1, NFE2L2, TXNIP, AHRR, MCM7, LCN2, ASS1, COQ7, ADCYAP1R1, NPFF, ATR, GAL, AVP, SLC34A1, TBXA2R, ITGA2, FZD3, REN, MDK, PRICKLE1, BAK1, EDN1,
ALAD, CYP1A1, ABL1, VEGFC, CREB1, WNK4, TERF1, IGFBP2, ABAT, ABCD3, FOXO3, XPO1, NFKBIZ, OXCT1, SCGB1A1, DNMT3A, SLC6A2, SPINK4, RYR2, MMP2, EEF2, LOX, NPPC, GRIA1, ABCC8,
NKX6-1, MAP1B, SLCO1B7, ADORA2A, TSPO, XPC, ABCG5, SLC26A5, VAV1, CYBB, SLCO1B3-SLCO1B7, COL18A1, TGIF1, FECH, LRP8, HMGCS2, DUSP6, PRKN, IL10

Genes annotated directly: involved in, ISS (5):
- ADRA1A (adrenoceptor alpha 1A)
- DRD1 (dopamine receptor D1)
- DRD3 (dopamine receptor D3)
- NPAS2 (neuronal PAS domain protein 2)
- RPTOR (regulatory associated protein of MTOR complex 1)

Further genes annotated to more specific terms (156):
AADAC ABCB11 ABCC2 ABCC3 ABCC4 ABCC5 ABHD10 ACAA1 ACER2 ACSM1 ACSM2B ADA ADIPOQ AIM2 AKR1C1 ALDH2 ALDH3A1 ANKRD1 AOC2 AOX1 ARNT ARNT2 AS3MT ASIC2 BPHL
CAD CBR1 CBR3 CD69 CERS1 CES2 CES3 CMBL CRHBP CRYZ CYB5B CYP1A2 CYP1B1 CYP26A1 CYP26B1 CYP2A13 CYP2A6 CYP2A7 CYP2B6 CYP2C18 CYP2C19 CYP2C8 CYP2C9 CYP2D6 CYP2D7
CYP2E1 CYP2F1 CYP2J2 CYP2R1 CYP2S1 CYP2U1 CYP2W1 CYP3A4 CYP3A5 CYP3A7 CYP46A1 CYP4B1 CYP4F12 CYP4F2 DPYD EFTUD2 EPHX1 FBP1 FMO2 FMO4 FMO5 GAS6 GLYAT GPLD1 GRIN1
GSTA1 GSTA2 GSTA3 GSTA4 GSTA5 GSTM1 GSTM2 GSTM3 GSTM4 GSTO1 GSTO2 GSTP1 GUK1 HEMK2 HNF4A HTR1B IL1B ITGB3 KCNC1 KCNE2 KCNH2 KCNQ1 MEF2C MIR27B MIR378A
NAT1 NAT2 NKX3-1 NOS1 NQO1 NR1I2 NUDT15 PDE2A PDE4B PPM1E PPM1F PRKCE RBBP9 RBM22 RORA RORC S100A12 SLC10A1 SLC22A1 SLC22A7 SLC28A2 SLC28A3 SLC29A1 SLC29A3 SLCO1A2
SLCO2B1 SMOX SOX10 SULT1A1 SULT1A2 SULT1A3 SULT1B1 SULT1C3 SULT1C4 SULT2A1 TFRC TPMT UGT1A1 UGT1A10 UGT1A3 UGT1A4 UGT1A6 UGT1A7 UGT1A8 UGT1A9 UGT2A1 UGT2A2 UGT2A3 UGT2B10 UGT2B11
UGT2B15 UGT2B17 UGT2B4 UGT2B7 UPP2 VKORC1

Identifier: GO:0009410
Parent terms: is a response to chemical
Child terms with annotated genes: cellular response to xenobiotic stimulus (175)
